Organism: Gallus gallus
Source: Gene Ontology annotations
Aspect: cellular component
Evidence codes: IBA biological aspect of ancestor

Genes annotated directly (1):
- PIGV (phosphatidylinositol glycan anchor biosynthesis class V): part of, IBA

Further genes annotated to more specific terms (4):
- POMT2 (protein O-mannosyltransferase 2)
- PIGM (phosphatidylinositol glycan anchor biosynthesis class M)
- POMT1 (protein O-mannosyltransferase 1)
- DPM1

GO term: mannosyltransferase complex
A complex that possesses mannosyltransferase activity.
Identifier: GO:0031501
Parent terms: is a intracellular protein-containing complex; is a transferase complex
Child terms with annotated genes: dolichyl-phosphate-mannose-protein mannosyltransferase complex (2); dolichol-phosphate-mannose synthase complex (1); glycosylphosphatidylinositol-mannosyltransferase I complex (1)
